type 2 metabotropic glutamate receptor binding
Canis lupus familiaris, Gene Ontology annotations

Binding to a type 2 metabotropic glutamate receptor.

Identifier: GO:0031799
Parent terms: is a G protein-coupled glutamate receptor binding
Aspect: molecular function
Evidence codes: IEA electronic annotation

Genes annotated directly (1):
- NHERF1 (NHERF family PDZ scaffold protein 1): enables, IEA
